# 12598313-Table4

Organism: Homo sapiens
Source: Enrichr library GeneSigDB
Set type: gene signatures transcribed from tables of published papers
Resource: https://pubmed.ncbi.nlm.nih.gov/22110038/

Genes (31):
- AANAT (aralkylamine N-acetyltransferase)
- ABR (ABR activator of RhoGEF and GTPase)
- ADRB2 (adrenoceptor beta 2)
- AOC2 (amine oxidase copper containing 2)
- ATP5PF (ATP synthase peripheral stalk subunit F6)
- CHI3L1 (chitinase 3 like 1)
- CHST1 (carbohydrate sulfotransferase 1)
- CYBB (cytochrome b-245 beta chain)
- DBP (D-box binding PAR bZIP transcription factor)
- DGKD (diacylglycerol kinase delta)
- ECI1 (enoyl-CoA delta isomerase 1)
- EIF5 (eukaryotic translation initiation factor 5)
- GARS1 (glycyl-tRNA synthetase 1)
- GSTM4 (glutathione S-transferase mu 4)
- HLA-DMB (major histocompatibility complex, class II, DM beta)
- HSF2 (heat shock transcription factor 2)
- ITGB3 (integrin subunit beta 3)
- KCNN4 (potassium calcium-activated channel subfamily N member 4)
- LRG_10
- METAP2 (methionyl aminopeptidase 2)
- METTL1 (methyltransferase 1, tRNA methylguanosine)
- MIPEP (mitochondrial intermediate peptidase)
- PEX13 (peroxisomal biogenesis factor 13)
- POLR2A (RNA polymerase II subunit A)
- POU6F1 (POU class 6 homeobox 1)
- PPM1G (protein phosphatase, Mg2+/Mn2+ dependent 1G)
- RELB (RELB proto-oncogene, NF-kB subunit)
- SCG2 (secretogranin II)
- SPINK2 (serine peptidase inhibitor Kazal type 2)
- SRSF1 (serine and arginine rich splicing factor 1)
- XRCC3 (X-ray repair cross complementing 3)

Study: PMID:12598313
